Organism: Rattus norvegicus
Source: miEAA, miRTarBase mature

microRNAs (1):
rno-miR-290

microRNA set: Gnb1
